TLCD5 (Homo sapiens): relations recorded in MSigDB transcription factor motif sets

TLCD5 has its expression controlled by CBFA2T2; CBFA2T3; ESRRA; ETS2; FOXA1; IRF1; LEF1; MEF2A; POU2F1; POU3F1; POU3F2; RUNX1; SF1; SREBF1; STAT5A.